hepatoblast
Danio rerio, ZFIN single-gene phenotypes, by affected structure or process

Multi fate stem cell that gives rise to both hepatocytes and cholangiocytes as descendants.

Identifier: ZFA:0009398
Parent terms: is a anatomical entity; is a multi fate stem cell
Aspect: zebrafish anatomy

Genes whose perturbation gives this phenotype (3):
- efnb1 (ephrin B1): (filopodium decreased length) WT + MO2-efnb1 + MO3-efnb1 ZDB-PUB-161110-11; (mislocalised) efnb1<nim26/nim26> ZDB-PUB-161110-11; (mislocalised medially) zf106Tg + MO2-efnb1 + MO3-efnb1 ZDB-PUB-161110-11; 6 more
- ephb3b (eph receptor B3b): (anterior orientation) zf106Tg + MO1-ephb3b + MO2-ephb3b ZDB-PUB-161110-11; (filopodium increased branchiness) WT + MO1-ephb3b + MO2-ephb3b ZDB-PUB-161110-11; (regulation of filopodium assembly process quality) WT + MO1-ephb3b + MO2-ephb3b ZDB-PUB-161110-11; 3 more
- sfrp5 (secreted frizzled-related protein 5): (decreased size) WT + MO1-sfrp5 ZDB-PUB-130605-16
